# PARP15

Organism: Homo sapiens
Source: miEAA, miRTarBase mature

microRNAs (104):
hsa-miR-4802-3p, hsa-miR-5692b, hsa-miR-548ad-5p, hsa-miR-193b-3p, hsa-miR-7156-3p, hsa-miR-889-3p, hsa-miR-3680-3p, hsa-miR-3919, hsa-miR-3662, hsa-miR-548bb-5p, hsa-miR-5692c, hsa-miR-4729, hsa-miR-452-3p, hsa-miR-6719-3p, hsa-miR-5586-5p, hsa-miR-193a-3p, hsa-miR-6847-3p, hsa-miR-4756-3p, hsa-miR-8054, hsa-miR-548f-3p, hsa-miR-4282, hsa-miR-1272, hsa-miR-888-5p, hsa-miR-653-3p, hsa-miR-557,
hsa-miR-548d-5p, hsa-miR-3660, hsa-miR-548a-3p, hsa-miR-7153-3p, hsa-miR-548am-5p, hsa-miR-7845-5p, hsa-miR-3617-5p, hsa-miR-6788-5p, hsa-miR-559, hsa-miR-6505-5p, hsa-miR-507, hsa-miR-548h-5p, hsa-miR-539-5p, hsa-miR-4680-5p, hsa-miR-3674, hsa-miR-1283, hsa-miR-548o-5p, hsa-miR-1206, hsa-miR-6730-3p, hsa-miR-129-5p, hsa-miR-3121-5p, hsa-miR-30c-1-3p, hsa-miR-3613-3p, hsa-miR-3187-3p, hsa-miR-491-3p,
hsa-miR-548j-5p, hsa-miR-4789-5p, hsa-miR-548w, hsa-miR-548ar-3p, hsa-miR-548av-5p, hsa-miR-548ay-5p, hsa-miR-30c-2-3p, hsa-miR-548a-5p, hsa-miR-548ae-5p, hsa-miR-106a-3p, hsa-miR-641, hsa-miR-6878-5p, hsa-miR-4529-5p, hsa-miR-548au-5p, hsa-miR-513c-5p, hsa-miR-450b-5p, hsa-miR-548az-3p, hsa-miR-6731-5p, hsa-miR-548k, hsa-miR-548y, hsa-miR-4714-3p, hsa-miR-369-3p, hsa-miR-373-5p, hsa-miR-887-3p, hsa-miR-548i,
hsa-miR-548aq-5p, hsa-miR-372-5p, hsa-miR-548ar-5p, hsa-miR-514b-5p, hsa-miR-616-5p, hsa-miR-664b-5p, hsa-miR-8084, hsa-miR-371b-5p, hsa-miR-548ab, hsa-miR-548e-3p, hsa-miR-3190-5p, hsa-miR-6516-3p, hsa-miR-548l, hsa-miR-4526, hsa-miR-548ak, hsa-miR-5582-3p, hsa-miR-548c-5p, hsa-miR-548as-5p, hsa-miR-374a-5p, hsa-miR-371a-5p, hsa-miR-374b-5p, hsa-miR-4643, hsa-miR-135b-3p, hsa-miR-6871-5p, hsa-miR-8085,
hsa-miR-548ap-5p, hsa-miR-5680, hsa-miR-335-5p, hsa-miR-548b-5p
